Set: lysophosphatidic
Organism: Homo sapiens
Source: Harmonizome dataset GeneRIF Biological Term Annotations
Set type: biological term
Association: gene-biological term associations from literature-supported statements describing functions of genes
Measurement: association by literature curation

Genes (87):
- JUN (Jun proto-oncogene, AP-1 transcription factor subunit)
- BACE1 (beta-secretase 1)
- ACP6 (acid phosphatase 6, lysophosphatidic)
- GNA13 (G protein subunit alpha 13)
- TGFB1 (transforming growth factor beta 1)
- AHR (aryl hydrocarbon receptor)
- VEGFC (vascular endothelial growth factor C)
- LPAR5 (lysophosphatidic acid receptor 5)
- PLAUR (plasminogen activator, urokinase receptor)
- HBEGF (heparin binding EGF like growth factor)
- MAPK14 (mitogen-activated protein kinase 14)
- NCEH1 (neutral cholesterol ester hydrolase 1)
- LIPH (lipase H)
- CCN1 (cellular communication network factor 1)
- RHOA (ras homolog family member A)
- ROCK1 (Rho associated coiled-coil containing protein kinase 1)
- SLC36A3 (solute carrier family 36 member 3)
- CCN2 (cellular communication network factor 2)
- ITGA6 (integrin subunit alpha 6)
- MAPK1 (mitogen-activated protein kinase 1)
- PRKCA (protein kinase C alpha)
- GPR35 (G protein-coupled receptor 35)
- LPAR3 (lysophosphatidic acid receptor 3)
- GPR4 (G protein-coupled receptor 4)
- CDH1 (cadherin 1)
- CTNNB1 (catenin beta 1)
- SLC9A3 (solute carrier family 9 member A3)
- ENPP2 (ectonucleotide pyrophosphatase/phosphodiesterase 2)
- LPAR1 (lysophosphatidic acid receptor 1)
- RPS6KA5 (ribosomal protein S6 kinase A5)
- NFKB1 (nuclear factor kappa B subunit 1)
- CCL20 (C-C motif chemokine ligand 20)
- VEGFA (vascular endothelial growth factor A)
- AGPAT3 (1-acylglycerol-3-phosphate O-acyltransferase 3)
- IRF1 (interferon regulatory factor 1)
- ACP3 (acid phosphatase 3)
- MMP2 (matrix metallopeptidase 2)
- GRN (granulin precursor)
- FLT1 (fms related receptor tyrosine kinase 1)
- RHO (rhodopsin)
- S1PR1 (sphingosine-1-phosphate receptor 1)
- ABHD5 (abhydrolase domain containing 5, lysophosphatidic acid acyltransferase)
- CXCL1 (C-X-C motif chemokine ligand 1)
- PTK2 (protein tyrosine kinase 2)
- AGPAT2 (1-acylglycerol-3-phosphate O-acyltransferase 2)
- TGFBI (transforming growth factor beta induced)
- RAB5A (RAB5A, member RAS oncogene family)
- DNM2 (dynamin 2)
- RAC1 (Rac family small GTPase 1)
- KLF5 (KLF transcription factor 5)
- S1PR4 (sphingosine-1-phosphate receptor 4)
- CCL2 (C-C motif chemokine ligand 2)
- MAP3K1 (mitogen-activated protein kinase kinase kinase 1)
- ARHGEF11 (Rho guanine nucleotide exchange factor 11)
- SLC26A6 (solute carrier family 26 member 6)
- SIVA1 (SIVA1 apoptosis inducing factor)
- PXN (paxillin)
- ITGB4 (integrin subunit beta 4)
- LPAR4 (lysophosphatidic acid receptor 4)
- RPS6KA4 (ribosomal protein S6 kinase A4)
- MET (MET proto-oncogene, receptor tyrosine kinase)
- ARHGEF1 (Rho guanine nucleotide exchange factor 1)
- PIK3CB (phosphatidylinositol-4,5-bisphosphate 3-kinase catalytic subunit beta)
- POSTN (periostin)
- NPR2 (natriuretic peptide receptor 2)
- LPAR2 (lysophosphatidic acid receptor 2)
- AGPAT1 (1-acylglycerol-3-phosphate O-acyltransferase 1)
- CCL5 (C-C motif chemokine ligand 5)
- PRKCD (protein kinase C delta)
- NHERF2 (NHERF family PDZ scaffold protein 2)
- ITGB1 (integrin subunit beta 1)
- APP (amyloid beta precursor protein)
- LYN (LYN proto-oncogene, Src family tyrosine kinase)
- ITGA5 (integrin subunit alpha 5)
- GNA12 (G protein subunit alpha 12)
- EGFR (epidermal growth factor receptor)
- TSLP (thymic stromal lymphopoietin)
- PLPP1 (phospholipid phosphatase 1)
- PTGS2 (prostaglandin-endoperoxide synthase 2)
- CXCL8 (C-X-C motif chemokine ligand 8)
- CREB1 (cAMP responsive element binding protein 1)
- ADGRE5 (adhesion G protein-coupled receptor E5)
- CEBPB (CCAAT enhancer binding protein beta)
- CARD10 (caspase recruitment domain family member 10)
- BAD (BCL2 associated agonist of cell death)
- ARHGEF12 (Rho guanine nucleotide exchange factor 12)
- S100A4 (S100 calcium binding protein A4)
